Transcription factor: ZNF587B (zinc finger protein 587B)
Species: Homo sapiens
Database: ChEA3 tissue library, innate immunity
Content: genes co-expressed with the factor in samples of this tissue

Co-expressed genes (300):
RP11-767N6.2, NFX1, RP11-834C11.7, RNF43, RP11-677M14.6, AC003006.7, RP11-1084A12.1, RPL32P26, NMD3P1, CH17-60O17.7, SHLD2P2, RP11-1060J15.3, RP11-142L1.3, SRMP2, XBP1P1, ZRSR2P1, HMGB1P7, PCGF7P, OR11H12, CTD-2643K12.1, CCDC187, OR2AO1P, EEF1DP6, FAM90A18, FAM90A19,
FAM90A9, FAM90A16, HMGB1P16, RPL36AP13, RP11-151H2.3, MROH2B, RP11-236P24.1, RPS6P7, RP11-50E11.2, NME9, RP11-480N24.4, RPS3AP41, RP11-383F6.1, RPS6P16, DBIL5P2, MBD3L3, UCP3, OR11H13P, DAO, TRAV29DV5, RP11-73E6.2, IGKV1-9, RP11-432M8.18, FTLP15, KCNJ12,
OBSCN-AS1, ZNF559, TEX12, OTP, RP11-766H1.1, CTRL, RP11-175P19.2, ZSCAN21, ANKFN1, PRORSD1P, RP11-464D20.2, OR2A7, SYCE2, ZNF460, ST13P5, AC141586.5, TYW1, RP11-472B18.1, MTND5P5, RPS26P56, LYG2, SYPL2, MYO18B, DPH7, RP5-1009N12.1,
TULP1, RP11-347J14.4, PIGFP2, DPH2, ANAPC4, TREML2, FAM50B, RP13-585F24.1, AGAP10P, SLC23A3, RPSAP18, ZNF780B, CHRAC1, RP11-64D22.1, XRCC6P2, MTPAP, BUB3, ESAM, RPS11P6, GFRAL, MATN1, EHMT1, DND1P1, RP11-253E3.1, RP11-95J11.1,
H3C6, TRMT6, HERPUD2, IGSF1, PPP1R14D, SPPL2B, ZNF101, TADA2A, TEX11, DPPA3, PRR23C, IGHV3-30, CTD-2542C24.2, USP29, SPDYE6, WFDC3, DDX19B, ALG12, TSACC, ZNF776, ZNF221, CFAP65, GPX2, STRIP1, OSBPL7,
MBLAC1, SLC35A4, PRICKLE3, EMBP1, ART3, DFFB, CEP164P1, UNC45B, STAG3L4, C8orf74, BANK1, OR11A1, RP11-209M4.1, PABPC1P11, RPSAP49, ZPBP2, AGK, RPL17P33, LSG1, IL33R, USP45, SOSTDC1, ADPRH, MAU2, ITFG2,
FBXW12, PLEKHM1P1, RP11-346I3.2, THAP12P9, SMIM22, TOP3A, RDH13, RP5-961K14.2, FAM238B, ADGB, FAM9C, EIF3EP2, FASTKD5, FAM90A24, AC007969.5, ZNF790, MTRF1, MTF2, BBS4, PARN, NKRF, RP11-111H13.1, PNO1, NBPF14, AF011889.5,
UFL1, PYHIN1, KCNH6, VN1R2, PKD2L2, BMS1P17, RHBDD1, SPATA31G1, POU6F2, ZNF552, IGKJ1, NOC2L, CKLF-CMTM1, POLR2D, GPR63, PROX2, HMGB1P8, ZNF557, FAM74A4, SACK1C, ZNF263, LGSN, DNAAF10, RP3-340H11.2, ANXA13,
AGAP5, RP11-69L16.5, ZNF594, CARM1LP, NOXO1, IL20RB, FFAR1, SNTN, CTD-2179L22.1, RGR, ZNF280C, AFG1L, WDR72, DRC5, ANKAR, PANO1, SPDYE2B, RGSL1, INTS6L, PRSS40A, PCDHGA5, SLC28A2, GLRXP3, ATP6V1G1P7, EXOSC2,
DR1, INIP, RP11-234A1.1, SMIM31, GDF5, SDHAF3, CBR4, MRPS25, SPDYE10, NPAP1P2, GVQW1, SLC52A3, GEN1, RPL23A, MED7, CIAO3, ART4, CTD-2568A17.1, RSKR, ZNF551, RBM41, SPDYE1, CES3, RP11-274B21.1, DDX10,
RLIG1, RAX2, PDILT, GTPBP8, CEP295, RP11-308D16.2, DMAC2, GDPD4, OGFOD1, PATE2, RP11-1016B18.1, SLC6A14, STAG3L3, MTHFD2L, ZBTB35, EIF2A, RP11-694O4.1, TM4SF20, KLF2P4, MOV10L1, TARM1, ITPR3, NOP58, DYM, RP11-364B6.2,
ZNF37A, XPNPEP3, KCTD19, AL354822.1, CCDC59, RP11-29H23.5, RANBP10, RPS12P20, COL20A1, ARHGAP42P4, CNBD2, SDR42E1, CLK4, FUT2BP, C1orf167, LRWD1, SEH1L, ZNF592, RP11-77H9.1, POLR3E, RNPS1, ZNF430, ZNF584, MTHFSD, SPMIP5
